microRNA set: SLC36A1
Species: Homo sapiens
Database: miEAA, miRTarBase mature

microRNAs (34):
hsa-miR-767-5p hsa-miR-1295b-3p hsa-miR-8485 hsa-miR-3671 hsa-miR-1226-3p hsa-miR-1228-5p hsa-miR-15a-3p hsa-miR-143-5p hsa-miR-3147 hsa-miR-219a-1-3p hsa-miR-4719 hsa-miR-634 hsa-miR-6767-3p hsa-miR-922 hsa-miR-329-3p hsa-miR-3944-5p hsa-miR-571 hsa-miR-6507-5p hsa-miR-362-3p hsa-miR-603 hsa-miR-3941 hsa-miR-6729-5p hsa-miR-6872-3p hsa-miR-203b-3p hsa-miR-500a-5p
hsa-miR-5704 hsa-miR-4259 hsa-miR-4717-5p hsa-miR-4756-3p hsa-miR-381-5p hsa-miR-4530 hsa-miR-6825-5p hsa-miR-4649-5p hsa-miR-18a-5p
